GO term: platelet activating factor biosynthetic process
Species: Sus scrofa
Database: Gene Ontology annotations
Description: The chemical reactions and pathways resulting in the formation of platelet activating factor, 1-O-alkyl-2-acetyl-sn-glycerol 3-phosphocholine, where alkyl = hexadecyl or octadecyl. Platelet activating factor is an inflammatory mediator released from a variety of cells in response to various stimuli.
Identifier: GO:0006663
Synonyms: PAF biosynthesis; PAF biosynthetic process; platelet activating factor anabolism; platelet activating factor biosynthesis; platelet activating factor formation; platelet activating factor synthesis
Parent terms: is a ether lipid biosynthetic process; is a platelet activating factor metabolic process; is a glycerophospholipid biosynthetic process
Aspect: biological process
Evidence codes: IEA electronic annotation

Genes annotated directly (2):
- LPCAT2 (lysophosphatidylcholine acyltransferase 2): involved in, IEA
- CHPT1 (choline phosphotransferase 1): involved in, IEA
